# DNA-binding transcription activator activity, RNA polymerase II-specific

Organism: Macaca mulatta
Source: Gene Ontology annotations
Aspect: molecular function
Evidence codes: IBA biological aspect of ancestor; IEA electronic annotation; ISS sequence or structural similarity

A DNA-binding transcription factor activity that activates or increases transcription of specific gene sets transcribed by RNA polymerase II.

Genes annotated directly (6):
- PLSCR1 (phospholipid scramblase 1): enables, ISS
- NFKB1 (nuclear factor kappa B subunit 1): contributes to, IEA | enables, IEA
- NFYC (nuclear transcription factor Y subunit gamma): contributes to, IEA | enables, IEA
- NFYB (nuclear transcription factor Y subunit beta): enables, IEA | contributes to, IEA
- NFYA (nuclear transcription factor Y subunit alpha): contributes to, IEA | enables, IEA
- SOX9 (SRY-box transcription factor 9): enables, IEA; ISS

Genes annotated directly: enables, IEA (324):
A0A5F8A5A0, AR, ARNT2, ARX, ASCL2, ASCL5, ATF1, ATF2, ATF3, ATF6, ATMIN, ATOH1, BACH1, BARHL1, BARHL2, BARX2, BATF, BCL11B, BORCS8, CARF, CASZ1, CDC5L, CDX1, CDX4, CEBPB,
CEBPE, CEBPG, CLOCK, CREB1, CREB3, CREB3L2, CREB3L3, CREB3L4, CREBRF, CRX, CSRNP1, CSRNP2, CSRNP3, DBP, DLX2, DLX3, DLX5, DMRT2, E2F1, E2F4, E2F5, E4F1, EBF1, EBF2, EBF4,
EGR1, EGR2, EGR3, EHF, ELF1, ELF3, ELF4, ELF5, ELK3, ELK4, EPAS1, ERG, ESR1, ESRRA, ESRRG, ETS1, ETV1, ETV2, ETV4, ETV5, ETV6, FEZF2, FLI1, FOS, FOSB,
FOSL2, FOXC1, FOXC2, FOXD1, FOXD2, FOXF1, FOXF2, FOXI1, FOXJ1, FOXJ2, FOXJ3, FOXK2, FOXN1, FOXO1, FOXO3, FOXO4, FOXO6, FOXP3, FOXR1, GABPA, GATA1, GATA2, GATA3, GATA4, GBX2,
GCM1, GCM2, GLI1, GLI2, GLIS1, GLIS2, GSX1, GTF2I, HAND1, HAND2, HEYL, HHEX, HIF1A, HINFP, HLF, HNF4A, HOXA1, HOXA10, HOXA13, HOXA5, HOXA7, HOXA9, HOXB1, HOXB2, HOXB5,
HOXB7, HOXC10, HOXC11, HOXC13, HOXC4, HOXD10, HOXD13, HOXD3, HOXD8, HSF1, HSF2, IKZF3, IRF1, IRF2, IRF3, IRF4, IRF5, IRF6, IRX3, ISL1, JUN, JUNB, JUND, KLF10, KLF13,
KLF15, KLF4, KLF6, KLF7, KMT2D, LEF1, LHX2, LHX3, LHX4, LMX1A, LOC114674875, LOC719262, MAF, MAFA, MAFB, MAFF, MAFG, MEF2A, MEF2C, MEOX1, MEOX2, MESP1, MITF, MIXL1, MLXIP,
MLXIPL, MSGN1, MSX1, MYB, MYBL1, MYBL2, MYC, MYCN, MYF5, MYF6, MYOD1, MYOG, NEUROD1, NEUROD2, NEUROD6, NEUROG3, NFAT5, NFATC2, NFATC3, NFE2L1, NFE2L2, NFIA, NFIB, NFIC, NHLH1,
NHLH2, NKX2-5, NKX2-6, NKX2-8, NKX6-3, NPAS4, NR1H2, NR1H3, NR1H4, NR1I2, NR1I3, NR2C2, NR2E1, NR2E3, NR3C1, NR4A1, NR4A2, NR4A3, NR6A1, NRF1, NRL, ONECUT2, ONECUT3, OTX1, OTX2,
OVOL2, PAX1, PAX5, PAX6, PAX9, PGR, PHOX2A, PHOX2B, PITX1, PLAG1, PLAGL1, PLAGL2, POU1F1, POU2F2, POU2F3, POU3F2, POU4F1, POU4F2, PPARA, PRDM12, PRDM2, PROX1, PRRX1, PTF1A, RAX,
RAX2, RBPJ, RBPJL, REL, RELA, RFX4, RFX5, RFX6, RORB, RPS3, RUNX1, RXRB, SATB2, SCX, SIX1, SIX2, SIX3, SIX4, SIX5, SMAD1, SMAD2, SMAD3, SMAD4, SOX30, SP1,
SPI1, SPIC, SREBF1, SREBF2, SRF, STAT3, STAT5A, STAT5B, STAT6, STEEP1, TBX19, TBX20, TBX21, TBX3, TBX5, TCF12, TCF21, TCF3, TCF4, TEAD1, TFAP4, TFE3, TFEB, THAP11, TLX1,
TLX2, TP53, TP63, TP73, USF1, VENTX, VEZF1, WT1, YY1, ZBED1, ZBED4, ZBTB17, ZBTB7B, ZFAT, ZIC3, ZNF143, ZNF175, ZNF24, ZNF300, ZNF395, ZNF555, ZNF639, ZNF76, ZSCAN21

Genes annotated directly: enables, IBA; IEA (27):
- SOX18 (SRY-box transcription factor 18)
- GRHL1 (grainyhead like transcription factor 1)
- MTF1 (metal regulatory transcription factor 1)
- SOX17 (SRY-box transcription factor 17)
- FOXH1 (forkhead box H1)
- USF3 (upstream transcription factor family member 3)
- MEIS2 (Meis homeobox 2)
- CTCFL (CCCTC-binding factor like)
- ALX4 (ALX homeobox 4)
- SOX4 (SRY-box transcription factor 4)
- MEIS3 (Meis homeobox 3)
- GMEB1 (glucocorticoid modulatory element binding protein 1)
- TFAP2C (transcription factor AP-2 gamma)
- PBX1 (PBX homeobox 1)
- ATF4 (activating transcription factor 4)
- ZFX (zinc finger protein X-linked)
- PBX3 (PBX homeobox 3)
- RREB1 (ras responsive element binding protein 1)
- TFAP2E (transcription factor AP-2 epsilon)
- MEIS1 (Meis homeobox 1)
- SOX11 (SRY-box transcription factor 11)
- PBX2 (PBX homeobox 2)
- ZNF750 (zinc finger protein 750)
- GRHL2 (grainyhead like transcription factor 2)
- SOX21 (SRY-box transcription factor 21)
- UBP1 (upstream binding protein 1)
- ATF5 (activating transcription factor 5)

Genes annotated directly: contributes to, IEA (8):
TCF15, E2F2, TFDP1, RFXAP, ATF6B, RFXANK, E2F3, TFDP2

Genes annotated directly: enables, IBA (33):
- GFI1B (growth factor independent 1B transcriptional repressor)
- GMEB2 (glucocorticoid modulatory element binding protein 2)
- LOC100425088 (uncharacterized LOC100425088)
- LOC100427466
- LOC695478 (uncharacterized LOC695478)
- LOC698907 (uncharacterized LOC698907)
- LOC711652
- MECOM (MDS1 and EVI1 complex locus)
- PBX4 (PBX homeobox 4)
- PRDM16 (PR/SET domain 16)
- REPIN1 (replication initiator 1)
- SOX15 (SRY-box transcription factor 15)
- SOX3 (SRY-box transcription factor 3)
- SRY (sex determining region Y)
- TFAP2A (transcription factor AP-2 alpha)
- TFAP2D (transcription factor AP-2 delta)
- TFCP2L1 (transcription factor CP2 like 1)
- ZBTB16 (zinc finger and BTB domain containing 16)
- ZBTB41 (zinc finger and BTB domain containing 41)
- ZFP3 (ZFP3 zinc finger protein)
- ZNF276 (zinc finger protein 276)
- ZNF329 (zinc finger protein 329)
- ZNF362 (zinc finger protein 362)
- ZNF410 (zinc finger protein 410)
- ZNF470 (zinc finger protein 470)
- ZNF526 (zinc finger protein 526)
- ZNF568 (zinc finger protein 568)
- ZNF623 (zinc finger protein 623)
- ZNF691 (zinc finger protein 691)
- ZNF692 (zinc finger protein 692)
- ZNF711 (ZFX family zinc finger ZNF711)
- ZNF775 (zinc finger protein 775)
- ZNF784 (zinc finger protein 784)

Genes annotated directly: enables, IEA; IBA (4):
DDIT3, TFAP2B, TFCP2, GRHL3

Identifier: GO:0001228
Synonyms: RNA polymerase II transcription regulatory region sequence-specific DNA binding transcription factor activity involved in positive regulation of transcription; transcriptional activator activity, RNA polymerase II transcription regulatory region sequence-specific DNA binding
Parent terms: is a DNA-binding transcription factor activity, RNA polymerase II-specific; is a DNA-binding transcription activator activity
